GO term: GDP catabolic process
Species: Rattus norvegicus
Database: Gene Ontology annotations
Description: The chemical reactions and pathways resulting in the breakdown of GDP, guanosine 5'-diphosphate.
Identifier: GO:0046712
Synonyms: GDP breakdown; GDP catabolism; GDP degradation
Parent terms: is a purine ribonucleotide catabolic process; is a purine ribonucleoside diphosphate catabolic process; is a GDP metabolic process
Aspect: biological process
Evidence codes: IEA electronic annotation; ISO sequence orthology; ISS sequence or structural similarity

Genes annotated directly (2):
- Nudt18 (nudix hydrolase 18): involved in, ISS; IEA; ISO
- Entpd4 (ectonucleoside triphosphate diphosphohydrolase 4): involved in, ISO
